Organism: Mus musculus
Source: Mouse Genome Informatics, Mammalian Phenotype annotations of single-gene genotypes

Genes whose perturbation gives this phenotype (6):
- Kdm3a (lysine (K)-specific demethylase 3A): Kdm3a<tm1.1Yzha>/Kdm3a<tm1.1Yzha> PMID:19194461
- Sln (sarcolipin): Sln<tm1Peri>/Sln<tm1Peri> PMID:22961106
- Pgrmc1 (progesterone receptor membrane component 1): Pgrmc1<em1Ejho>/Pgrmc1<em1Ejho> PMID:30356113
- Ehd2 (EH-domain containing 2): Ehd2<tm1.1Cbm>/Ehd2<tm1.1Cbm>
- Rab18 (RAB18, member RAS oncogene family): Rab18<Gt(EUCE0233a03)Hmgu>/Rab18<Gt(EUCE0233a03)Hmgu> PMID:24764192
- Pon3 (paraoxonase 3): Pon3<tm1Dmsh>/Pon3<tm1Dmsh> PMID:25477283

Phenotype: increased white fat cell lipid droplet size
increase in the size of the single large lipid droplet or vacuole of white fat cells
Identifier: MP:0009121
Synonyms: increased white adipocyte lipid droplet size; increased white lipocyte lipid droplet size
Parent terms: is a abnormal white fat cell lipid droplet size
